# floor plate development

Organism: Canis lupus familiaris
Source: Gene Ontology annotations
Aspect: biological process
Evidence codes: IEA electronic annotation

The progression of the floor plate over time from its initial formation until its mature state.

Genes annotated directly (2):
- COBL (cordon-bleu WH2 repeat protein): involved in, IEA
- FOXB1 (forkhead box B1): involved in, IEA

Identifier: GO:0033504
Parent terms: is a animal gross anatomical part developmental process; part of neural tube development
